PLEKHH2
Homo sapiens, miEAA, miRTarBase mature

microRNAs (7):
hsa-miR-1-3p hsa-miR-146a-3p hsa-miR-186-5p hsa-miR-335-5p hsa-miR-4766-5p hsa-miR-483-3p hsa-miR-6777-3p
